# Basal cell:Epithelium

Organism: Homo sapiens
Source: Enrichr library CellMarker Augmented 2021
Set type: marker genes of a cell type
Resource: http://biocc.hrbmu.edu.cn/CellMarker/

Genes (101):
EPHA2, FGFBP1, MST1R, PXDC1, DUOXA1, SDC1, PKP1, ALDH3A1, BDKRB2, RNASE7, CLCA2, RHOD, PERP, ANXA2, TMEM54, KRT16, SH3RF2, ZDHHC1, SRPX2, LGALS7B, NHSL3, CAV1, CD151, ALDH1A3, SCEL,
BNC1, PKP3, KRT16P6, KLK5, KRT15, CAPN1, GJB4, PPP1R13L, SERPINB7, ITGB5, KRT6A, EPS8L2, C19orf33, SERPINB13, SERPINB5, ADAM15, MYO1C, PADI1, SDC4, COL17A1, GJB3, LAMA3, FKBP9, KRT5, KRT80,
KRT17, ITGA3, S100A14, SFN, LAMC2, KRT7, CST6, ITGB6, S100A3, RAET1L, KRT14, RAET1G, TNFRSF12A, GIPC1, ANXA8, CNOT12, SPRR1B, SYT8, TRIM29, CDC42EP1, GJB5, ITGB4, MAP3K6, S100A16, KRT6B,
SERPINB3, LY6D, NTF4, IL17RC, LMNA, ADGRF4, SAA1, CALML3, RRAS, CARD10, TACSTD2, IVL, LAMB3, KLF5, MYOF, TAX1BP3, C1orf116, SEMA3F, TM4SF1, S100A2, KRT6C, HSPB1, TSPAN1, RHOC, CLDN1,
SERINC2
